PMC3431263-1752-0509-6-50.nxml--Up-regulated Genes
Homo sapiens, Enrichr library Rummagene signatures

Study: PMC3431263
Set type: gene sets mined from supplementary tables of open-access papers
Resource: https://rummagene.com/

Labelled up (10):
PTPRB, PLPPR4, SYK, VAMP8, WDR72, PTPRR, FIBIN, NES, MUC15, WIF1
